Transcription factor: ZNF512 (zinc finger protein 512)
Species: Homo sapiens
Database: ChEA3 tissue library, pancreas
Content: genes co-expressed with the factor in samples of this tissue

Co-expressed genes (300):
CREB1 RBL2 ARHGEF3 PPP1R21 TENT5C RNF20 C2CD5 VPS41 ARNT PREPL ELMO1 ZFP62 IGIP SACM1L NSF INPP4A TRMT1L PRUNE1 WDR48 ANXA6 PUM1 CSTF2T SNX1 DENND11 MEGF9
SLC38A4 COPA TMEM260 SLC30A8 EPS15 DNAJC6 GPR119 RP11-554D14.4 MMUT ASXL2 PPP3CB BTRC AKT3 MIMS2 HSD17B4 KIDINS220 BICRAL CEPT1 PHKB NEK9 XPO7 COPB2 DDI2 GRK3 PLPBP
CDK14 RP11-554D14.2 PCMTD2 CYFIP2 VAPB TXNDC16 FAM120B ATP8A1 PIGN USP32 TBL1X NBR1 AKAP11 EXOC4 NR2C2 TBC1D5 ARMCX3 SORT1 ARL15 ELP3 EFR3A SRBD1 AHCYL1 RALGAPB RGL1
USO1 ATP7A KAT2B CPNE3 CHMP7 FIG4 STAU2 ZMAT2 RP11-446H18.1 SIK2 ZNF81 ZMYND11 G6PC2 ZBTB38 LRBA RAB9B ARMH3 LDB2 RTL5 RABEP1 NEO1 HDHD2 HEATR5B TASOR HSDL1
TRAPPC11 GPR148 ZNF132 ZNF781 EHHADH SEPTIN2 WASHC4 FAM114A2 CLCN3 RP11-798K23.5 ELP1 ENOX2 TDP2 PABPC1P4 LDAH ZNF41 CHM ATF2 RIC8B MAPK1 NCOA4 ZNF852 NCSTN SMARCA5 CLCN4
EXOC2 HEPACAM2 RASGRP1 PUM2 RABGAP1 ATRN PAPOLG MED23 ATP10D BBS9 PKMP3 TCAIM COG6 CERT1 ELMO2 PLXNC1 SEC31A GMCL1 ARMCX2 DCAF12 FNBP1L POLR3B AC011330.5 FPR3 ACLY
GLS IFT46 ZNF252P HIF1AN EIF4E3 SEC24C KIFAP3 THNSL1 LEPR ATP2C1 CASC3 KLHL8 RAB3GAP2 GPD2 DYNC1I2 CGGBP1 DCTN4 ZNF322 GPD1L HADHA FYN FBXO38 UTP14C NRCAM ST6GAL1
VWA8 LRRC37A17P KLF12 RALGAPA2 ANGEL1 CALCOCO2 KLHL9 ZNF572 PLCXD3 ADAR TEX2 NFYA SMARCA2 PCYOX1 ZMYM4 ANKFY1 CASR AP5M1 VPS37A C21orf91 BBS7 CRNKL1 PPP4R3B RIN2 PABIR1
INTS9 GLP1R ATP9A KLHL41 DYNC1LI2 TRIQK GOPC EXOC5 PFKM DENND4C GUCY1B1 RAB5B C14orf132 G3BP2 CREBL2 ZNF354C ADA2 RPS11 GNG2 KDM7A FBXL4 OR2C3 RP11-1021O19.2 TOP2B OR3A2
SKIC3 MGAT4A NSFP1 USP41P PRICKLE2 LACC1 KCNJ16 JRKL CD200 TNKS BIVM-ERCC5 ABCD3 EYA3 HADH TMEM263 DCAF6 RFPL1 RPRD1A CLINT1 RCBTB2 DOCK10 SAP30L MARCHF8 SEC62 YPEL2
ERMAP APPBP2 PCSK1 ALDH9A1 RASGRF1 ZFP90 ZNF204P TRIM44 MADD ADCY1 PAPSS2 ARFIP1 ZNF45 OSBP ST8SIA3 ZNF510 GABRG2 GPBP1L1 GOSR2 ZNF561 MPDZ KLHDC10 SLC44A1 ZNF189 TMEM164
TRPA1 UBP1 OCRL PCMTD1 EXD2 PLSCR4 SPIDR ITGA4 VAV3 NDRG3 DCAF1 MMRN1 AF186192.5 TCAF1 SLC27A6 KLHL12 RP11-835E18.4 PEG10 PHF8 LRCH1 NEK1 APH1B LMBRD2 AL022345.10 BBS10
